Organism: Rattus norvegicus
Source: Reactome, Enrichment Map gene sets
Note: members projected from human orthologs

Genes (152):
Akt1, Akt2, Akt3, Atm, Atr, Atrip, Aurka, Aurkb, Banp, Bard1, Blm, Brca1, Brd1, Brd7, Brip1, Brpf1, Brpf3, Ccna1, Ccna2, Ccng1, Cdk1, Cdk2, Cdk5, Cdk5r1, Chd3,
Chd4, Chek1, Chek2, Csnk2a1, Csnk2a2, Csnk2b, Daxx, Dna2, Dyrk2, Ehmt1, Ehmt2, Ep300, Exo1, Gatad2a, Gatad2b, Hdac1, Hdac2, Hipk1, Hus1, Ing2, Ing5, Jmy, Kat5, Kat6a, Kmt5a,
L3mbtl1, Map2k6, Mapk11, Mapk14, Mapkap1, Mapkapk5, Mbd3, Mdm2, Mdm4, Meaf6, Mlst8, Mre11, Mta2, Mtor, Nbn, Noc2l, Nuak1, Pdpk1, Phf20, Pin1, Pip4k2a, Pip4k2b, Pip4k2c, Pip4p1, Plk3,
Pml, Pou4f1, Pou4f2, Ppp1r13b, Ppp1r13l, Ppp2ca, Ppp2cb, Ppp2r1a, Ppp2r1b, Ppp2r5c, Prkaa1, Prkab1, Prkab2, Prkag1, Prkag2, Prkag3, Prmt5, Prr5, Rad1, Rad17, Rad50, Rad9a, Rad9b, Rbbp7, Rbbp8,
Rfc2, Rfc3, Rfc4, Rfc5, Rffl, Rhno1, Rictor, Rmi1, Rmi2, Rnf34, Rpa1, Rpa2, Rpa3, Rps27a, Sgk1, Smyd2, Ssrp1, Stk11, Supt16h, Taf1, Taf10, Taf11, Taf12, Taf13, Taf15,
Taf2, Taf4, Taf4b, Taf5, Taf6, Taf7, Taf7l-ps1, Taf9, Taf9b, Tbp, Top3a, Topbp1, Tp53, Tp53bp2, Tp53rka, Tp53rkb, Tp63, Tp73, Tpx2, Ttc5, Ubb, Ubbl1, Ubc, Usp2, Usp7,
Wrn, Zfp385a

Pathway: Regulation of TP53 Activity
Identifier: R-RNO-5633007.1
